V3L.papp
Caenorhabditis elegans, WormBase anatomy annotations

post-embryonic cell of pedigree V3L.papp

Identifier: WBbt:0007421
Parent terms: is a post-embryonic cell

Genes expressed here (1):
- lin-42 (PAS domain-containing protein;Period protein homolog lin-42): WBPaper00003729
